# Relapsing-remitting multiple sclerosis

Organism: Rattus norvegicus
Source: miEAA, MNDR precursor

microRNAs (3):
rno-let-7d rno-let-7e rno-let-7i
